positive regulation of double-strand break repair via homologous recombination (GO:1905168)
Rattus norvegicus, miEAA, GO Annotations indirect mature

microRNAs (2):
rno-miR-7a-5p rno-miR-7b
